Pathway: iminoglycinuria pathway
Species: Rattus norvegicus
Database: Rat Genome Database Pathway Ontology annotations
Description: A condition associated with impaired renal tubular transport.
Identifier: PW:0001880
Synonyms: iminoglycinuria disease pathway
Parent terms: is a kidney disease pathway
Evidence codes: ISO sequence orthology

Genes annotated directly: ISO from SMPDB (33):
Aqp2, Slc7a8, Atp1b4, Slc12a6, Atp1a4, Slc3a1, Slc12a3, Atp1a2, Nr3c2, Atp1a3, Slc7a6, Slc12a1, Slc38a4, Slc7a9, Fxyd2, Atp1b1, Slc3a2, Slc14a2, Clcnka, Atp1b3, Slc22a6, Scnn1g, Aqp1, Scnn1a, Slc1a1,
Atp1b2, Aqp3, Slc7a5, Slc22a2, Slc6a20a, Slc7a7, Scnn1b, Atp1a1
